Meesmann corneal dystrophy
Homo sapiens, Rat Genome Database disease ontology annotations

An epithelial and subepithelial dystrophy that is characterized by the formation of tiny round cysts in the corneal epithelium.

Identifier: DOID:0060451
Synonyms: juvenile epithelial corneal dystrophy of Meesmann; Juvenile Hereditary Epithelial Dystrophy; MECD; Meesman's corneal dystrophy; Meesmann corneal dystrophies; Meesmann corneal epithelial dystrophy
Parent terms: is a epithelial and subepithelial dystrophy
Child terms with annotated genes: Meesmann corneal dystrophy 1 (1); Meesmann corneal dystrophy 2 (1)
Evidence codes: EXP inferred from experiment

Genes annotated directly (1):
- KRT12 (keratin 12): EXP from CTD

Further genes annotated to more specific terms (1):
- KRT3 (keratin 3)
